# spermatogenic failure 67

Organism: Mus musculus
Source: Alliance of Genome Resources disease annotations
Evidence codes: IEA electronic annotation

A spermatogenic failure characterized by globozoospermia that has material basis in homozygous mutation in the CCDC62 gene on chromosome 12q24.31.

Associated genes (1):
- Ccdc62 (coiled-coil domain containing 62): implicated via orthology, IEA based on CCDC62 (Hsa)

Identifier: DOID:0070566
Synonyms: SPGF67
Parent terms: is a autosomal recessive disease; is a male infertility due to globozoospermia
